Set: protein transport (GO:0015031)
Species: Caenorhabditis elegans
Database: WormEnrichr library GO Biological Process GeneRIF Predicted zscore
Set type: genes predicted for the term from their co-expression with genes already linked to it

Genes (200):
dyc-1 camt-1 exc-7 dop-6 kcnl-2 pde-1 cpna-5 T28D6.5 pll-1 nep-26 zag-1 nlr-1 ZK287.1 mpz-1 C26D10.6 pdfr-1 acy-1 unc-14 glc-3 slo-1 tom-1 F32B5.7 pde-4 zoo-1 sma-9
T28D6.4 plx-2 unc-103 cest-19 K05F1.6 marc-5 unc-1 hda-4 VM106R.1 pitp-1 mig-39 amt-3 plc-1 lgc-39 Y54G2A.26 sad-1 cmk-1 cfi-1 gbb-2 egl-10 egl-19 nep-11 unc-58 unc-9 mca-3
unc-16 dgk-3 tub-2 rgs-6 tpa-1 lec-3 nlg-1 par-1 dep-1 DH11.5 egl-8 gbb-1 F21D12.3 ubc-17 unc-33 twk-39 lfi-1 gpa-7 wdfy-3 lin-2 gpcp-1 rbf-1 dgk-1 ncx-4 kvs-3
rpm-1 rab-3 frm-3 trp-2 rimb-1 B0198.3 lev-10 ckr-2 ptl-1 tax-6 exp-2 nep-2 slo-2 cdka-1 tmc-1 egl-2 mec-1 madd-4 hif-1 unc-10 unc-13 syd-1 tbc-16 cha-1 jip-1
ptp-1 rpy-1 dnbp-1 jac-1 daf-5 dop-5 grk-2 atgp-1 mgl-2 unc-18 olrn-1 unc-36 unc-2 ccb-1 nrsn-1 unc-73 nca-2 syg-1 zfh-2 jph-1 unc-43 clip-1 ptp-3 glb-25 nrx-1
K09F5.6 dyn-1 abts-3 che-12 dgk-5 frm-8 Y73F8A.5 bug-1 shn-1 gar-2 ida-1 ctbp-1 unc-79 rhgf-1 gfrl-1 F10E7.9 C34F6.10 ilcr-1 unc-41 inx-1 che-3 mgl-3 unc-7 unc-44 T12A7.2
lad-2 seb-3 unc-80 trk-1 unc-53 qui-1 kcnl-1 ZK265.7 F54G2.1 unc-77 ZC581.9 H11E01.3 sipa-1 W05H12.1 kin-2 nep-21 rig-3 aex-3 Y64G10A.7 fmil-1 unc-104 lin-59 lin-14 C03H5.6 lim-9
T23F2.2 unc-31 twk-2 kin-1 prhg-1 kcc-2 tba-5 rbc-1 H10E21.5 kin-29 dlk-1 cdh-1 unc-70 tag-180 unc-64 gap-1 dmsr-8 klp-4 F28E10.1 tyra-3 arcp-1 mfsd-6 bam-2 pde-3 jnk-1
